Organism: Homo sapiens
Source: DisGeNET, curated associations
Class: Neoplastic Process

Associated genes (4):
- HRAS (HRas proto-oncogene, GTPase): score 0.30; CTD; 1 papers
- KRAS (KRas proto-oncogene, GTPase): score 0.30; CTD; 1 papers
- PIK3CA (phosphatidylinositol-4,5-bisphosphate 3-kinase catalytic subunit alpha): score 0.30; CTD; 1 papers
- TP53 (tumor protein p53): score 0.30; CTD; 1 papers

Disease: Penile Neoplasms
UMLS: C0030849
